autosomal recessive osteopetrosis 3
Danio rerio, Alliance of Genome Resources disease annotations

An osteopetrosis characterized by autosomal recessive inheritance that has material basis in homozygous or compound heterozygous mutation in the CA2 gene on chromosome 8q21.

Identifier: DOID:0110941
Synonyms: autosomal recessive osteopetrosis 3 with renal tubular acidosis; carbonic anhydrase 2 deficiency; carbonic anhydrase II deficiency; Guibaud Vainsel syndrome; marble brain disease; OPTB3
Parent terms: is a autosomal recessive disease; is a osteopetrosis; is a renal tubular acidosis; is a urea cycle disorder
Evidence codes: IEA electronic annotation

Associated genes (2):
- ca2 (carbonic anhydrase 2): implicated via orthology, IEA based on CA2 (Hsa), Ca2 (Mmu)
- cahz (carbonic anhydrase): implicated via orthology, IEA based on CA2 (Hsa), Ca2 (Mmu)
